Organism: Canis lupus familiaris
Source: Gene Ontology annotations
Aspect: biological process
Evidence codes: IEA electronic annotation

Genes annotated directly (1):
- SIK1 (salt inducible kinase 1): involved in, IEA

Further genes annotated to more specific terms (18):
- MMP14 (matrix metallopeptidase 14)
- LMOD3 (leiomodin 3)
- BHLHE41 (basic helix-loop-helix family member e41)
- CYP26B1 (cytochrome P450 family 26 subfamily B member 1)
- TMEM119 (transmembrane protein 119)
- SHOX2 (SHOX homeobox 2)
- MYF5 (myogenic factor 5)
- MYF6 (myogenic factor 6)
- ATP11A (ATPase phospholipid transporting 11A)
- RBM24 (RNA binding motif protein 24)
- MYOD1
- MAPK14 (mitogen-activated protein kinase 14)
- ACTN3 (actinin alpha 3)
- FBXO22 (F-box protein 22)
- NOTCH1 (notch receptor 1)
- PIEZO1 (piezo type mechanosensitive ion channel component 1)
- MAML1 (mastermind like transcriptional coactivator 1)
- MYOG (myogenin)

GO term: regulation of myotube differentiation
Any process that modulates the frequency, rate or extent of myotube differentiation. Myotube differentiation is the process in which a relatively unspecialized cell acquires specialized features of a myotube cell. Myotubes are multinucleated cells that are formed when proliferating myoblasts exit the cell cycle, differentiate and fuse.
Identifier: GO:0010830
Parent terms: is a regulation of striated muscle cell differentiation
Regulates: regulates myotube differentiation
Child terms with annotated genes: positive regulation of myotube differentiation (8); negative regulation of myotube differentiation (3); regulation of skeletal muscle fiber development (8); regulation of skeletal muscle fiber differentiation (1)
